# Neonatal hypothyroidism

Organism: Homo sapiens
Source: Enrichr library Rare Diseases AutoRIF Gene Lists
Set type: genes associated with a disease
Resource: https://amp.pharm.mssm.edu/geneshot/

Genes (152):
GLA, DSP, FOXP3, PKHD1, AMH, IGFBP3, BCR, POLK, LHX3, MARCO, TTF2, HP, STAR, UBR1, CTNS, THRB, MAFA, TPO, HBA1, NNT, SHBG, GLIS1, IGHD, NOS2, NKX2-5,
HHEX, IGSF1, CA1, CAD, PDX1, SLC5A5, CGA, SLC2A3, MBIP, TAFAZZIN, NCOR1, PAX9, MSC, GAL, SOX3, MAPDA, CYP19A1, DUOX1, UGT1A1, GAN, SRC, WWTR1, SLC16A2, MARS1, FOXE1,
PAX2, PLN, AFP, PRL, IGF1, EGR1, NEUROD1, INS, SYT12, DUOXA1, HTT, IHH, G6PD, CYP11A1, GLIS2, GCK, POMC, DIO2, MTOR, WFS1, CYP1A1, TRHR, POR, HESX1, KAT6B,
GHRH, ASL, PTER, SLC2A4, OTX2, CCK, TTF1, ABR, TG, CDKN1B, SFTPC, SSB, KIT, AGA, EGF, REN, BAD, IYD, GFAP, POU1F1, PCNA, VWF, VIT, TRPM2, PTH,
CASP3, C2, ABCC8, MAL, GNAS, TSHB, CHAT, DBH, BDNF, TNF, MBP, C5, NRGN, CFTR, SLC2A1, STS, KY, GLIS3, LHX4, SCD, BAX, CFP, NKX2-1, ADAR, PIP,
GK, TRH, GLI1, CDCA8, SLC26A4, POLE, DUOX2, VIP, KCNJ11, CNP, RHO, DUOXA2, SRI, PAX8, SFTPB, EIF2AK3, CA3, ABO, SHH, THRA, HLA-A, PROP1, TSHR, FOS, CD4,
CA2, APOB
